spermatheca (part 1 of 2)
Caenorhabditis elegans, Alliance of Genome Resources curated wild-type expression

an accordion-like tube that contains sperm and is the site of oocyte fertilization.

Identifier: WBbt:0005319
Parent terms: is a hermaphrodite-specific anatomical entity; part of hermaphrodite gonad
Child terms with annotated genes: anterior spermatheca (1)

Genes expressed here (604):
- unc-57 (Endophilin-A homolog): (Nematoda Life Stage, in situ reporter) PMID:14622579
- orai-1: (Nematoda Life Stage, in situ reporter) PMID:17218360; (Nematoda Life Stage, in situ reporter) PMID:15338614
- abts-1: (Nematoda Life Stage, in situ reporter) PMID:15338614
- enol-1: (Nematoda Life Stage, in situ reporter) PMID:15338614
- tiam-1: (Nematoda Life Stage, in situ reporter) PMID:19540360
- wdr-23: (Nematoda Life Stage, in situ reporter) PMID:15338614
- toca-2: (Nematoda Life Stage, in situ reporter) PMID:11997343
- sftb-2: (Nematoda Life Stage, in situ reporter) PMID:15338614
- nol-6: (Nematoda Life Stage, in situ reporter) PMID:15338614
- haf-3: (Nematoda Life Stage, in situ reporter) PMID:15522294
- sup-26: (Nematoda Life Stage, expression assay) PMID:28279983
- hpo-11: (Nematoda Life Stage, in situ reporter) PMID:15338614
- octr-1 (G-protein coupled receptors family 1 profile domain-containing protein): (Nematoda Life Stage, in situ reporter) PMID:15338614; (Nematoda Life Stage, in situ reporter) PMID:18057198
- abcf-1: (Nematoda Life Stage, in situ reporter) PMID:15338614
- rin-1: (Nematoda Life Stage, in situ reporter) PMID:23900541
- nhr-206: (Nematoda Life Stage, in situ reporter) PMID:20460175; (Nematoda Life Stage, in situ reporter) PMID:17244357
- lgg-2: (Nematoda Life Stage, in situ reporter) PMID:20523114
- msp-55 (Major sperm protein 55/57): (Nematoda Life Stage, immunohistochemistry) PMID:15975936
- unc-78: (Nematoda Life Stage, in situ reporter) PMID:15338614; (Nematoda Life Stage, in situ reporter) PMID:21551072; 2 more
- msp-41: (Nematoda Life Stage, immunohistochemistry) PMID:15975936
- tsp-17: (adult Ce, in situ reporter) PMID:25474638
- kgb-1: (all stages Ce, in situ reporter) PMID:30401765; (all stages Ce, in situ reporter) PMID:30291110; 1 more
- gck-3: (Nematoda Life Stage, in situ reporter) PMID:17596296
- trpa-1: (Nematoda Life Stage, in situ reporter) PMID:17450139
- sup-17: (Nematoda Life Stage, in situ reporter) PMID:16197940
- doxa-1: (Nematoda Life Stage, in situ reporter) PMID:23028364
- cts-1: (Nematoda Life Stage, in situ reporter) PMID:15338614
- mig-10: (Nematoda Life Stage, in situ reporter) PMID:15338614
- sid-5: (Nematoda Life Stage, in situ reporter) PMID:22981770
- F53E4.1: (Nematoda Life Stage, in situ reporter) PMID:15338614
- rab-10: (Nematoda Life Stage, in situ reporter) PMID:16394106
- ztf-16 (Zinc finger protein ztf-16): (Nematoda Life Stage, in situ reporter) PMID:20026024
- scyl-1: (Nematoda Life Stage, in situ reporter) PMID:32314960
- msp-51: (Nematoda Life Stage, immunohistochemistry) PMID:15975936
- sacm-1L: (Nematoda Life Stage, in situ reporter) PMID:24058822
- cdk-4: (Nematoda Life Stage, in situ reporter) PMID:10518501
- dhhc-4 (DHHC-types zinc finger protein;Palmitoyltransferase;Zinc finger DHHC domain-containing protein 4): (Nematoda Life Stage, in situ reporter) PMID:15338614
- pole-3: (Nematoda Life Stage, in situ reporter) PMID:15338614
- daf-12: (Nematoda Life Stage, in situ reporter) PMID:10859169
- tli-1: (Nematoda Life Stage, in situ reporter) PMID:15338614
- glp-1: (Nematoda Life Stage, expression assay) PMID:32626848
- sir-2.2: (Nematoda Life Stage, in situ reporter) PMID:15338614
- hsp-4: (Nematoda Life Stage, in situ reporter) PMID:11780124; (Nematoda Life Stage, in situ reporter) PMID:15338614
- igcm-3: (Nematoda Life Stage, in situ reporter) PMID:19341471
- sth-1: (Nematoda Life Stage, in situ reporter) PMID:15808856
- nrde-3: (Nematoda Life Stage, expression assay) PMID:36790166
- sup-33: (L4 larva Ce, in situ reporter) PMID:27560950
- evl-20: (Nematoda Life Stage, in situ reporter) PMID:12015966
- rib-1: (adult Ce, in situ reporter) PMID:28068429
- rnf-121: (Nematoda Life Stage, in situ reporter) PMID:20357004
- ngat-1 (Beta-1,4-N-acetylgalactosaminyltransferase): (Nematoda Life Stage, in situ reporter) PMID:11997343
- glb-10: (Nematoda Life Stage, in situ reporter) PMID:21611156
- egl-36: (Nematoda Life Stage, in situ reporter) PMID:9247272
- tax-6: (Nematoda Life Stage, in situ reporter) PMID:12221132; (Nematoda Life Stage, immunohistochemistry) PMID:12221132
- metl-1: (Nematoda Life Stage, in situ reporter) PMID:15338614
- ppw-1: (Nematoda Life Stage, expression assay) PMID:36790166
- erm-1: (Nematoda Life Stage, in situ reporter) PMID:15338614
- Y56A3A.7: (Nematoda Life Stage, in situ reporter) PMID:20226079
- rpn-7: (Nematoda Life Stage, in situ reporter) PMID:15338614
- gck-2 (Mitogen-activated protein kinase kinase kinase kinase): (Nematoda Life Stage, in situ reporter) PMID:15338614
- srh-11: (Nematoda Life Stage, in situ reporter) PMID:15338614
- efl-2: (Nematoda Life Stage, in situ reporter) PMID:17244357
- nas-9: (Nematoda Life Stage, in situ reporter) PMID:20109220
- mir-52: (Nematoda Life Stage, in situ reporter) PMID:20421599
- fli-1: (Nematoda Life Stage, in situ reporter) PMID:17720906
- ZK795.3 (Brix domain-containing protein ZK795.3): (Nematoda Life Stage, in situ reporter) PMID:15338614; (Nematoda Life Stage, in situ reporter) PMID:15877817
- msp-19: (Nematoda Life Stage, immunohistochemistry) PMID:15975936
- nhr-23: (adult Ce, expression assay) PMID:37854098
- amph-1: (Nematoda Life Stage, in situ reporter) PMID:15338614
- mir-82: (Nematoda Life Stage, in situ reporter) PMID:18981266
- sti-1: (Nematoda Life Stage, in situ reporter) PMID:19559711
- erp-44.1: (Nematoda Life Stage, in situ reporter) PMID:15338614
- csn-5: (Nematoda Life Stage, in situ reporter) PMID:15338614
- sel-9: (Nematoda Life Stage, in situ reporter) PMID:15338614
- cgt-3: (Nematoda Life Stage, in situ reporter) PMID:17174523
- tsg-101: (Nematoda Life Stage, in situ reporter) PMID:15338614
- dhhc-10: (Nematoda Life Stage, in situ reporter) PMID:17244357
- aipl-1: (Nematoda Life Stage, in situ reporter) PMID:21551072
- rig-6: (Nematoda Life Stage, in situ reporter) PMID:19341471
- gid-8: (Nematoda Life Stage, in situ reporter) PMID:15338614
- zmp-2: (L4 larva Ce, in situ reporter) PMID:20600277; (adult Ce, in situ reporter) PMID:20600277
- sqst-1: (Nematoda Life Stage, in situ reporter) PMID:15338614
- mab-23 (DM domain-containing protein mab-23): (Nematoda Life Stage, in situ reporter) PMID:12231628
- mir-84: (Nematoda Life Stage, in situ reporter) PMID:17065234
- nhr-66: (Nematoda Life Stage, in situ reporter) PMID:23586691
- msp-49: (Nematoda Life Stage, immunohistochemistry) PMID:15975936
- btbd-10: (Nematoda Life Stage, in situ reporter) PMID:15338614
- irk-2: (adult Ce, in situ reporter) PMID:22281198
- egl-26 (Egg-laying defective protein 26): (Nematoda Life Stage, in situ reporter) PMID:11784109
- T23G5.2: (Nematoda Life Stage, in situ reporter) PMID:15338614
- snb-1: (Nematoda Life Stage, in situ reporter) PMID:15338614
- crh-2 (CREB homolog crh-2): (Nematoda Life Stage, in situ reporter) PMID:23586691
- lnkn-1: (L4 larva Ce, in situ reporter) PMID:25437307; (L3 larva Ce, in situ reporter) PMID:25437307; 1 more
- stha-3: (Nematoda Life Stage, RNA in situ) PMID:16854972
- akt-2: (Nematoda Life Stage, in situ reporter) PMID:9716402
- plc-3: (Nematoda Life Stage, in situ reporter) PMID:15194811
- atx-3: (Nematoda Life Stage, in situ reporter) PMID:17234717; (Nematoda Life Stage, in situ reporter) PMID:15338614
- sago-1: (Nematoda Life Stage, expression assay) PMID:36790166; (Nematoda Life Stage, in situ reporter) PMID:15338614
- nono-1: (Nematoda Life Stage, in situ reporter) PMID:15338614; (Nematoda Life Stage, in situ reporter) PMID:21611156
- mir-85: (Nematoda Life Stage, in situ reporter) PMID:18981266
- lam-3: (Nematoda Life Stage, in situ reporter) PMID:12783803; (Nematoda Life Stage, immunohistochemistry) PMID:12783803
- nte-1: (Nematoda Life Stage, in situ reporter) PMID:15338614
- let-60: (adult Ce, expression assay) PMID:37692087
- cerk-1: (Nematoda Life Stage, in situ reporter) PMID:15338614
- zfp-2: (Nematoda Life Stage, in situ reporter) PMID:17417969
- sms-5: (Nematoda Life Stage, in situ reporter) PMID:31477732
- msp-10: (Nematoda Life Stage, immunohistochemistry) PMID:15975936
- egl-4: (Nematoda Life Stage, in situ reporter) PMID:11181837
- bcat-1: (Nematoda Life Stage, in situ reporter) PMID:21611156; (Nematoda Life Stage, in situ reporter) PMID:15338614
- vav-1: (Nematoda Life Stage, in situ reporter) PMID:16213217; (Nematoda Life Stage, in situ reporter) PMID:19540360
- ins-8: (Nematoda Life Stage, in situ reporter) PMID:23539137
- hrg-13 (Heme Responsive Gene): (Nematoda Life Stage, in situ reporter) PMID:15338614
- mctp-1: (Nematoda Life Stage, in situ reporter) PMID:32650044
- fkh-6: (L4 larva Ce, expression assay) PMID:32550370; (adult Ce, expression assay) PMID:32550370; 3 more
- lim-8: (Nematoda Life Stage, in situ reporter) PMID:17761533
- pptr-2: (Nematoda Life Stage, in situ reporter) PMID:15338614
- adah-1: (Nematoda Life Stage, in situ reporter) PMID:15338614
- pqbp-1.1: (Nematoda Life Stage, in situ reporter) PMID:15338614
- cfim-2: (Nematoda Life Stage, in situ reporter) PMID:15338614
- Y32H12A.8: (Nematoda Life Stage, in situ reporter) PMID:15338614
- rbm-28: (Nematoda Life Stage, in situ reporter) PMID:15338614
- asna-1: (Nematoda Life Stage, in situ reporter) PMID:15338614
- act-4: (Nematoda Life Stage, in situ reporter) PMID:8406009
- famk-1: (L4 larva Ce, in situ reporter) PMID:31541016
- ntfc-1: (Nematoda Life Stage, in situ reporter) PMID:15338614
- sqv-4: (Nematoda Life Stage, immunohistochemistry) PMID:12391315
- ssp-19: (Nematoda Life Stage, RNA in situ) PMID:16854972
- dbd-13: (Nematoda Life Stage, in situ reporter) PMID:16480708
- daf-9: (Nematoda Life Stage, in situ reporter) PMID:15084462; (Nematoda Life Stage, in situ reporter) PMID:11782415; 1 more
- T10B11.6: (Nematoda Life Stage, in situ reporter) PMID:21611156; (Nematoda Life Stage, in situ reporter) PMID:15338614
- acp-2: (Nematoda Life Stage, in situ reporter) PMID:23233530
- nlp-5: (Nematoda Life Stage, in situ reporter) PMID:11717458
- fasn-1: (Nematoda Life Stage, in situ reporter) PMID:21178429
- dnj-12: (Nematoda Life Stage, in situ reporter) PMID:15338614
- mir-785: (Nematoda Life Stage, in situ reporter) PMID:18981266
- acs-1: (adult Ce, in situ reporter) PMID:22426533
- gap-3: (Nematoda Life Stage, in situ reporter) PMID:18805410
- C13F10.7: (Nematoda Life Stage, in situ reporter) PMID:15338614
- ect-2: (Nematoda Life Stage, in situ reporter) PMID:19540360
- let-721: (Nematoda Life Stage, in situ reporter) PMID:19774399
- vps-33.2: (Nematoda Life Stage, in situ reporter) PMID:27558849
- tsn-1: (Nematoda Life Stage, in situ reporter) PMID:15338614
- mir-53: (Nematoda Life Stage, in situ reporter) PMID:18981266; (Nematoda Life Stage, in situ reporter) PMID:20421599
- siah-1: (Nematoda Life Stage, in situ reporter) PMID:15338614
- srh-87 (Serpentine Receptor, class H): (Nematoda Life Stage, in situ reporter) PMID:15338614
- sup-5: (adult Ce, in situ reporter) PMID:27560950; (L4 larva Ce, in situ reporter) PMID:27560950
- lis-1: (Nematoda Life Stage, in situ reporter) PMID:15338614; (Nematoda Life Stage, in situ reporter) PMID:17376425
- dis-3: (Nematoda Life Stage, in situ reporter) PMID:15338614
- F33H2.3: (Nematoda Life Stage, in situ reporter) PMID:15338614
- snt-1: (Nematoda Life Stage, immunohistochemistry) PMID:8391930
- ddb-1: (Nematoda Life Stage, in situ reporter) PMID:17145765
- raga-1: (adult Ce, in situ reporter) PMID:20523893
- msp-53: (Nematoda Life Stage, immunohistochemistry) PMID:15975936
- msp-31: (Nematoda Life Stage, immunohistochemistry) PMID:15975936
- tdpt-1: (Nematoda Life Stage, expression assay) PMID:35622466
- skr-1: (Nematoda Life Stage, in situ reporter) PMID:27776126
- yap-1: (Nematoda Life Stage, in situ reporter) PMID:23396260
- C39F7.1: (Nematoda Life Stage, in situ reporter) PMID:15338614
- scm-1: (Nematoda Life Stage, in situ reporter) PMID:16698939
- itr-1: (Nematoda Life Stage, in situ reporter) PMID:10499793; (Nematoda Life Stage, in situ reporter) PMID:11237590; 1 more
- mlp-1: (Nematoda Life Stage, in situ reporter) PMID:15338614; (Nematoda Life Stage, in situ reporter) PMID:21611156
- vig-1: (Nematoda Life Stage, in situ reporter) PMID:15338614
- nstp-4: (Nematoda Life Stage, in situ reporter) PMID:15338614; (Nematoda Life Stage, in situ reporter) PMID:17652078
- R12E2.11: (Nematoda Life Stage, in situ reporter) PMID:19645718
- vps-13A: (Nematoda Life Stage, in situ reporter) PMID:15338614
- lin-31: (Nematoda Life Stage, in situ reporter) PMID:17244357
- fbl-1: (Nematoda Life Stage, in situ reporter) PMID:16120639; (Nematoda Life Stage, in situ reporter) PMID:15338614
- msp-32: (Nematoda Life Stage, immunohistochemistry) PMID:15975936
- R04F11.5: (Nematoda Life Stage, in situ reporter) PMID:15338614; (Nematoda Life Stage, in situ reporter) PMID:21611156
- nhr-47: (Nematoda Life Stage, in situ reporter) PMID:17244357
- spv-1: (Nematoda Life Stage, in situ reporter) PMID:30726159; (larva Ce, in situ reporter) PMID:26578656; 1 more
- moc-1: (Nematoda Life Stage, in situ reporter) PMID:15338614
- fshr-1: (Nematoda Life Stage, RNA in situ) PMID:17276913
- pmk-2: (Nematoda Life Stage, in situ reporter) PMID:25671546
- dnj-11: (Nematoda Life Stage, in situ reporter) PMID:17244357; (Nematoda Life Stage, in situ reporter) PMID:15338614
- unc-70: (L4 larva Ce, in situ reporter) PMID:30091661; (adult Ce, in situ reporter) PMID:30091661
- pat-4: (Nematoda Life Stage, in situ reporter) PMID:12015115
- rps-4: (Nematoda Life Stage, in situ reporter) PMID:15338614
- ttr-51: (Nematoda Life Stage, RNA in situ) PMID:16854972
- rpl-24: (Nematoda Life Stage, in situ reporter) PMID:15338614
- msp-40: (Nematoda Life Stage, immunohistochemistry) PMID:15975936
- nhr-20: (Nematoda Life Stage, in situ reporter) PMID:15338614
- F36A2.7: (larva Ce, in situ reporter) PMID:20226563; (adult Ce, in situ reporter) PMID:20226563
- msp-38: (Nematoda Life Stage, immunohistochemistry) PMID:15975936
- cnx-1: (Nematoda Life Stage, in situ reporter) PMID:16256074
- gsp-1: (Nematoda Life Stage, in situ reporter) PMID:15338614
- ari-1.1: (Nematoda Life Stage, in situ reporter) PMID:16457801
- lin-4: (Nematoda Life Stage, in situ reporter) PMID:18981266
- pde-2: (Nematoda Life Stage, in situ reporter) PMID:15338614
- ivd-1: (Nematoda Life Stage, in situ reporter) PMID:15338614
- rhgf-1: (Nematoda Life Stage, in situ reporter) PMID:25359212; (Nematoda Life Stage, in situ reporter) PMID:19540360
- ubxn-3: (Nematoda Life Stage, in situ reporter) PMID:17498661
- ser-3: (Nematoda Life Stage, in situ reporter) PMID:17021164
- dock-11: (Nematoda Life Stage, in situ reporter) PMID:19540360
- C17H12.11 (UPF0506 domain-containing protein): (Nematoda Life Stage, in situ reporter) PMID:15338614
- aipr-1: (Nematoda Life Stage, in situ reporter) PMID:29123133
- K08C9.2: (Nematoda Life Stage, RNA in situ) PMID:16854972
- tbh-1 (Tyramine beta-hydroxylase): (Nematoda Life Stage, in situ reporter) PMID:34836956; (Nematoda Life Stage, in situ reporter) PMID:15338614
- spot-1: (Nematoda Life Stage, in situ reporter) PMID:15338614
- ipp-5: (Nematoda Life Stage, in situ reporter) PMID:12006659
- mai-2: (Nematoda Life Stage, in situ reporter) PMID:15338614
- sre-24: (Nematoda Life Stage, in situ reporter) PMID:15338614
- ncam-1: (all stages Ce, expression assay) PMID:32632143
- ztf-2: (Nematoda Life Stage, in situ reporter) PMID:16777607; (Nematoda Life Stage, in situ reporter) PMID:15338614
- msp-3 (Major sperm protein 3): (Nematoda Life Stage, immunohistochemistry) PMID:15975936
- zyx-1: (Nematoda Life Stage, in situ reporter) PMID:15338614; (Nematoda Life Stage, immunohistochemistry) PMID:23427270
- aak-2: (Nematoda Life Stage, in situ reporter) PMID:18408008
- let-526: (Nematoda Life Stage, in situ reporter) PMID:22119053
- mir-259: (Nematoda Life Stage, in situ reporter) PMID:18981266
- exc-6: (Nematoda Life Stage, in situ reporter) PMID:15338614; (Nematoda Life Stage, in situ reporter) PMID:27770600; 1 more
- akt-1: (Nematoda Life Stage, in situ reporter) PMID:9716402
- R12C12.6: (Nematoda Life Stage, in situ reporter) PMID:11997343
- msp-79: (Nematoda Life Stage, immunohistochemistry) PMID:15975936
- unc-31: (Nematoda Life Stage, in situ reporter) PMID:17553987
- nemp-1: (Nematoda Life Stage, in situ reporter) PMID:24098140
- inx-5: (Nematoda Life Stage, in situ reporter) PMID:19621339; (Nematoda Life Stage, in situ reporter) PMID:12064609
- pitr-1: (Nematoda Life Stage, in situ reporter) PMID:27449055
- hgrs-1: (Nematoda Life Stage, immunohistochemistry) PMID:15998324
- nlp-9: (Nematoda Life Stage, in situ reporter) PMID:11717458
- plc-1: (Nematoda Life Stage, in situ reporter) PMID:15355798
- unc-60: (Nematoda Life Stage, immunohistochemistry) PMID:12679387
- vtip-1: (Nematoda Life Stage, in situ reporter) PMID:15338614
- bus-2 (Hexosyltransferase): (Nematoda Life Stage, in situ reporter) PMID:20980242; (Nematoda Life Stage, in situ reporter) PMID:20385555
- cnp-3: (Nematoda Life Stage, in situ reporter) PMID:18460897
- Y47G6A.7: (Nematoda Life Stage, in situ reporter) PMID:15338614
- dre-1: (Nematoda Life Stage, in situ reporter) PMID:17336909
- B0507.1: (Nematoda Life Stage, in situ reporter) PMID:19372275
- best-3: (Nematoda Life Stage, in situ reporter) PMID:15338614
- srpa-68: (Nematoda Life Stage, in situ reporter) PMID:15338614
- cul-3: (Nematoda Life Stage, in situ reporter) PMID:15338614
- ape-1: (larva Ce, in situ reporter) PMID:20226563; (adult Ce, in situ reporter) PMID:20226563
- F55B11.3: (Nematoda Life Stage, in situ reporter) PMID:15338614
- F08G12.1: (Nematoda Life Stage, in situ reporter) PMID:15338614
- cdc-48.1: (Nematoda Life Stage, in situ reporter) PMID:16701565; (adult Ce, in situ reporter) PMID:18430416
- ceh-79: (Nematoda Life Stage, in situ reporter) PMID:17244357
- nhr-46: (Nematoda Life Stage, in situ reporter) PMID:23586691
- ife-2: (Nematoda Life Stage, in situ reporter) PMID:20530576
- sma-9: (Nematoda Life Stage, in situ reporter) PMID:14627718
- tat-4: (adult Ce, in situ reporter) PMID:18831765
- sms-1: (Nematoda Life Stage, in situ reporter) PMID:27711049
- fln-1: (Nematoda Life Stage, in situ reporter) PMID:20707996; (Nematoda Life Stage, in situ reporter) PMID:21799850
- ceh-39 (Homeobox protein ceh-39): (Nematoda Life Stage, in situ reporter) PMID:17244357
- lfe-2: (Nematoda Life Stage, in situ reporter) PMID:9491893
- viln-1: (Nematoda Life Stage, in situ reporter) PMID:15338614
- inx-10: (Nematoda Life Stage, in situ reporter) PMID:19621339; (Nematoda Life Stage, in situ reporter) PMID:12064609
- gpa-9: (Nematoda Life Stage, in situ reporter) PMID:10192394
- rpl-28: (Nematoda Life Stage, in situ reporter) PMID:15338614
- ogdh-1: (Nematoda Life Stage, in situ reporter) PMID:15338614
- W01A11.1: (Nematoda Life Stage, in situ reporter) PMID:15338614
- phy-3: (Nematoda Life Stage, in situ reporter) PMID:11891226
- unc-94: (Nematoda Life Stage, in situ reporter) PMID:17976644
- arl-8: (Nematoda Life Stage, in situ reporter) PMID:15338614
- gpa-10: (Nematoda Life Stage, in situ reporter) PMID:10192394
- msp-57: (Nematoda Life Stage, immunohistochemistry) PMID:15975936
- cyld-1 (ubiquitinyl hydrolase 1): (Nematoda Life Stage, in situ reporter) PMID:24098140
- vps-33.1: (Nematoda Life Stage, in situ reporter) PMID:27558849
- ptp-2: (Nematoda Life Stage, in situ reporter) PMID:17174523
- lim-6: (Nematoda Life Stage, in situ reporter) PMID:10068647
- msp-45: (Nematoda Life Stage, immunohistochemistry) PMID:15975936
- F53B1.2: (Nematoda Life Stage, in situ reporter) PMID:15338614
- larp-1: (Nematoda Life Stage, in situ reporter) PMID:15338614
- ncr-1: (Nematoda Life Stage, in situ reporter) PMID:15509773
- dna-2: (Nematoda Life Stage, in situ reporter) PMID:12661765
- arf-1: (Nematoda Life Stage, in situ reporter) PMID:15338614; (Nematoda Life Stage, in situ reporter) PMID:15576487
- rhr-2: (adult Ce, in situ reporter) PMID:26872996; (larva Ce, in situ reporter) PMID:26872996
- frh-1: (Nematoda Life Stage, in situ reporter) PMID:16293572
- mkk-4: (Nematoda Life Stage, in situ reporter) PMID:15338614
- msp-47: (Nematoda Life Stage, immunohistochemistry) PMID:15975936
- magu-4: (Nematoda Life Stage, in situ reporter) PMID:7581455
- copd-1: (Nematoda Life Stage, in situ reporter) PMID:15338614
- ife-4: (Nematoda Life Stage, in situ reporter) PMID:15338614; (Nematoda Life Stage, in situ reporter) PMID:15601834
- nhr-48: (Nematoda Life Stage, in situ reporter) PMID:14738886
- unc-112: (Nematoda Life Stage, in situ reporter) PMID:10893272
- nas-7 (Zinc metalloproteinase nas-7): (Nematoda Life Stage, in situ reporter) PMID:20109220
- nlp-13: (Nematoda Life Stage, in situ reporter) PMID:11717458
- osm-11: (Nematoda Life Stage, immunohistochemistry) PMID:18700817
- wdr-5.2: (Nematoda Life Stage, in situ reporter) PMID:15338614
- pfn-1: (Nematoda Life Stage, in situ reporter) PMID:16317718
- cpl-1: (Nematoda Life Stage, in situ reporter) PMID:11707440
- msp-60: (Nematoda Life Stage, immunohistochemistry) PMID:15975936
- apl-1: (Nematoda Life Stage, in situ reporter) PMID:18262516
- msp-37: (Nematoda Life Stage, immunohistochemistry) PMID:15975936
- gem-4: (Nematoda Life Stage, in situ reporter) PMID:14573470
- zip-4: (Nematoda Life Stage, in situ reporter) PMID:17244357
- gpdh-2: (Nematoda Life Stage, in situ reporter) PMID:15338614
- sup-7: (L4 larva Ce, in situ reporter) PMID:27560950; (adult Ce, in situ reporter) PMID:27560950
- mfb-1: (Nematoda Life Stage, in situ reporter) PMID:25653375
- nlp-24: (Nematoda Life Stage, in situ reporter) PMID:11717458
- puf-9: (Nematoda Life Stage, in situ reporter) PMID:17412319
- vps-52 (Vacuolar protein sorting-associated protein 52 homolog): (Nematoda Life Stage, in situ reporter) PMID:15338614
- goa-1: (Nematoda Life Stage, in situ reporter) PMID:7886454
- hlh-29: (adult Ce, in situ reporter) PMID:23213416; (L4 larva Ce, in situ reporter) PMID:23213416; 1 more
- C02F12.5: (Nematoda Life Stage, in situ reporter) PMID:15338614
- chup-1: (Nematoda Life Stage, in situ reporter) PMID:15533247
- D2007.1: (Nematoda Life Stage, in situ reporter) PMID:17848203
- eif-1.A: (Nematoda Life Stage, in situ reporter) PMID:15338614
- alg-1: (Nematoda Life Stage, in situ reporter) PMID:15338614; (Nematoda Life Stage, in situ reporter) PMID:19627982; 2 more
- nhr-91: (Nematoda Life Stage, in situ reporter) PMID:14738886
- C32F10.8: (Nematoda Life Stage, in situ reporter) PMID:15338614
- rict-1: (Nematoda Life Stage, in situ reporter) PMID:19240135
- rnp-9: (Nematoda Life Stage, in situ reporter) PMID:25061667
- D1054.1: (Nematoda Life Stage, in situ reporter) PMID:15338614
- msp-54: (Nematoda Life Stage, immunohistochemistry) PMID:15975936
- msp-113: (Nematoda Life Stage, immunohistochemistry) PMID:15975936
- atg-3: (Nematoda Life Stage, in situ reporter) PMID:15338614
- W09C5.1 (Ribosome biogenesis protein NSA2 homolog): (Nematoda Life Stage, in situ reporter) PMID:15338614; (Nematoda Life Stage, in situ reporter) PMID:21611156
